Organism: Homo sapiens
Source: miEAA, NPInter precursor

microRNAs (3):
- hsa-mir-107
- hsa-mir-196a-2
- hsa-mir-6838

microRNA set: LMF2
